Organism: Caenorhabditis elegans
Source: WormEnrichr library Coexpression Predicted GO Biological Process 2018
Set type: genes predicted for the term from their co-expression with genes already linked to it

Genes (200):
bug-1 ptp-3 efn-4 pkn-1 snf-1 slo-1 mps-2 syd-2 sox-2 egl-46 cwn-1 cbp-1 gldi-4 dma-1 slt-1 sdpn-1 mig-15 ten-1 hst-3.2 sad-1 syg-1 cfi-1 marc-4 rho-1 fmi-1
C56G2.4 his-71 tol-1 unc-44 ptrn-1 lin-17 kpc-1 jmjd-3.1 unc-130 unc-83 daf-3 lad-2 unc-129 plx-2 egl-44 unc-5 atgp-1 gap-2 ast-1 eya-1 cdh-3 asd-2 hmr-1 zag-1 frm-2
egl-30 F47G4.4 sym-2 sma-9 dgn-1 uig-1 dpy-14 twk-11 vav-1 ceh-32 smp-1 dpy-22 myrf-2 nhr-25 col-76 pptr-1 sax-3 aqp-2 exc-7 ftt-2 let-526 ceh-37 unc-112 twk-31 dpy-27
aex-3 apl-1 rhgf-2 ttx-1 elt-6 madd-2 unc-115 vab-3 efn-2 mec-8 sup-12 hlh-30 apa-2 syg-2 ced-11 rabr-1 unc-70 ric-3 gldi-7 rgs-1 lin-66 exc-5 nsy-1 pros-1 kal-1
mks-3 apb-1 toca-1 twf-2 F10E7.9 lin-59 dsh-1 magi-1 lrch-1 unc-73 coh-1 goa-1 sup-37 C17H11.6 dyf-19 F14B4.1 sup-26 unc-6 ceh-20 Y67D8C.9 ceh-22 clec-78 hlb-1 dct-1 alg-1
sdn-1 ceh-6 syd-1 tlp-1 nsy-4 vab-9 crb-1 acy-1 ceh-27 ags-3 mig-13 vab-23 jac-1 exc-4 gei-4 ccep-290 ceh-48 dep-1 col-121 ebax-1 ceh-34 pmk-3 zfp-1 ldb-1 B0198.3
grdn-1 rrc-1 rgl-1 afd-1 dys-1 zoo-1 mig-2 unc-3 F43B10.1 elks-1 unc-33 egl-19 sfrp-1 frm-3 lgl-1 daf-19 cst-1 pha-4 unc-53 cls-3 hbl-1 klc-2 che-2 mig-10 nab-1
spc-1 unc-36 dlg-1 shn-1 mab-20 dpy-23 gid-2 atf-2 unc-84 R09E10.5 aat-3 jnk-1 daf-1 chd-3 ddr-1 ajm-1 ina-1 zfh-2 tbx-2 unc-86 jph-1 dpy-17 sem-4 sor-1 cnt-2

Gene set: sensory neuron migration (GO:1904937)
